Gene list: CDH22
Species: Homo sapiens
Database: Harmonizome dataset Pathway Commons Protein-Protein Interactions
Description: cadherin 22, type 2. This gene is a member of the cadherin superfamily. The gene product is composed of five cadherin repeat domains and a cytoplasmic tail similar to the highly conserved cytoplasmic region of classical cadherins. Expressed predominantly in the brain, this putative calcium-dependent cell adhesion protein may play an important role in morphogenesis and tissue formation in neural and non-neural cells during development and maintenance of the brain and neuroendocrine organs. [provided by RefSeq, Jul 2008] (NCBI Entrez Gene Database, 64405)
Link: http://www.ncbi.nlm.nih.gov/gene/64405
Set type: interacting protein
Association: protein-protein associations from low-throughput or high-throughput protein-protein interaction data
Measurement: association by data aggregation

Genes (14):
CSNK2A1, CSNK2A2, CSNK2B, CTNND1, CTNND2, EGFR, ERBB2, ERBB3, ERBB4, FER, FYN, PTPN1, SRC, UBC
